# ZBTB41 (zinc finger and BTB domain containing 41)

Organism: Homo sapiens
Source: ChEA3 tissue library, prostate
Content: genes co-expressed with the factor in samples of this tissue

Co-expressed genes (300):
NEK7, UHMK1, NUP133, ZNF678, ELMOD2, THAP5, CEP97, CCSAP, NUDT21, PANK3, NUCKS1, CDKN1B, ZNF92, SCYL2, FAM20B, ALG10B, ACBD5, AP1AR, CAND1, TOMM20, SLC30A9, ETNK1, RPAP3, GXYLT1, FAM111B,
ATP6V1A, CUL5, TIPRL, ZNF24, LMBRD2, ALDH3A2, RALGPS2, MIER3, SSX2B, SELENOI, MATCAP2, TWF1, APPL1, TSNAX, EIF4B, EXOC8, OSBPL8, SRP9, MZT1, CYP51A1, C2CD5, IARS2, CBX5, GMCL1, NEMP1,
ZNF107, PAPSS1, SLC25A40, BLTP3B, SMPDL3A, FYTTD1, ZNF148, KRAS, ABCB10, SNX4, SMAD5, SEPSECS, ZNF664, DCP2, UCHL5, PHTF2, AHCTF1, CCNT1, AC010091.1, LBR, LARP4, SLAIN1, ZFP37, PGGT1B, ARL6,
PRKAA1, NEK2, KLHL12, GRM8, GUCY1A2, SSX2, CDC73, HOOK1, CNST, SPCS3, NDUFA5, SSX6P, TADA1, SPAST, KRR1, DCLRE1A, KLHL28, RP11-402P6.15, ZNF681, ATL3, PON1, MRPS14, SLITRK6, KIFAP3, CGGBP1,
ZNF595, SSX3, RP11-1E11.1, ZFP1, SINHCAF, ZNF730, CD2AP, TRIM23, FAM199X, YOD1, KBTBD7, RP11-407N17.3, TTC33, C5orf24, LMBR1, TMPO, NUF2, KIAA1143, UBE2K, NXF2, ZNF138, BMP6P1, RP3-422G23.4, EPRS1, SNX14,
HBE1, LEMD3, ARL6IP1, IBTK, ZBTB11, BROX, FAM76B, ABHD10, HEATR1, ZNF676, TSLIG3B, CDK14, ELAPOR2, AF277315.13, MLLT10P1, NFXL1, LANCL1, TCAIM, CTAG2, TPR, RMND5A, NLGN1, MMUT, GABPA, MTX3,
ZNF607, LCORL, ZDHHC23, TNKS, ZDHHC20, ZNF736, VIL1, TPTE, GUCY2D, WDR72, RO60, KLHL9, CREBL2, CCND1, SAXO6, PI4K2B, RHOT1, HMGCR, SPRTN, TMCO1, MATR3, RRM2B, ZBTB14, FBXO28, ZFP91,
POT1, TOM1L1, CNOT7, ZNF800, BBS10, DARS2, KBTBD3, LZTFL1, SDE2, OR8A1, ZNF770, CAAP1, PCDHB8, AGPAT5, DPPA5, GABRB1, IPO8, UBL3, SP4, SMC1B, ZBTB10, AGGF1, GTPBP10, SUDS3, KCTD3,
SUZ12, GPATCH2, ARL1, ETAA1, ZBTB6, H3-3A, RP13-16H11.9, DHX9, ALG10, FANCF, SSX9P, BAG4, GTF2H3, ZNF729, ZNF420, CLRN3, HPS3, MAGEA4, ARFIP1, NCR3LG1, DTWD2, MAGOHB, ACADM, ZNF98, ANKRD26P1,
LIN9, ZNF654, PHF6, EXOC5, ACAP2, PLA2G3, STT3B, PURB, BLZF1, FIGNL1, SGCZ, TRIM59, EPHA3, BPNT1, TMED2, GFM1, GAS2, DDAH1, MRPS35, DHX40, LL22NC03-30E12.13, DCAF12, KLHL8, TRMT1L, SMIM15,
VN1R110P, CGB2, IMPACT, DNAJC22, TMEM170B, MOB4, HNF4G, RCHY1, GPR180, IREB2, SMU1, H2AZ2, GNPDA2, ALDH9A1, RPRD1A, TRMT10A, GTF2A1, TMT1A, HSPA13, PXMP2, CSNK1G3, PRRC1, PPA2, ZNF723, NUFIP2,
DCUN1D1, PDS5A, ZDHHC2, ARPP19, AC005307.3, RP11-187C18.3, KIF21A, C5, PRSS41, ERI2, CSRNP2, RSBN1L, NDUFS1, POGK, XPR1, LIN7C, CMTM4, ATF1, GSTCD, IQSEC2, CTDSPL2, ZNF492, USP46, SOCS2P2, RLIG1
